microRNA set: learning (GO:0007612)
Species: Homo sapiens
Database: miEAA, GO Annotations indirect mature

microRNAs (589):
hsa-let-7a-2-3p, hsa-let-7a-5p, hsa-let-7b-5p, hsa-let-7d-5p, hsa-let-7f-2-3p, hsa-let-7g-3p, hsa-miR-1-3p, hsa-miR-101-3p, hsa-miR-101-5p, hsa-miR-103a-3p, hsa-miR-105-5p, hsa-miR-106a-5p, hsa-miR-106b-5p, hsa-miR-107, hsa-miR-10a-5p, hsa-miR-10b-5p, hsa-miR-1178-3p, hsa-miR-1185-1-3p, hsa-miR-1185-2-3p, hsa-miR-1203, hsa-miR-1206, hsa-miR-1207-5p, hsa-miR-1208, hsa-miR-122-5p, hsa-miR-1227-3p,
hsa-miR-1228-3p, hsa-miR-1229-5p, hsa-miR-1233-5p, hsa-miR-1236-3p, hsa-miR-1237-3p, hsa-miR-1238-3p, hsa-miR-124-3p, hsa-miR-1243, hsa-miR-1244, hsa-miR-1247-5p, hsa-miR-1248, hsa-miR-1249-5p, hsa-miR-1250-3p, hsa-miR-1251-5p, hsa-miR-125a-3p, hsa-miR-125a-5p, hsa-miR-125b-5p, hsa-miR-1260b, hsa-miR-1271-5p, hsa-miR-1273h-5p, hsa-miR-1276, hsa-miR-1277-5p, hsa-miR-128-1-5p, hsa-miR-128-2-5p, hsa-miR-128-3p,
hsa-miR-1282, hsa-miR-1285-3p, hsa-miR-129-1-3p, hsa-miR-129-2-3p, hsa-miR-1290, hsa-miR-1291, hsa-miR-1298-3p, hsa-miR-1304-5p, hsa-miR-1307-3p, hsa-miR-130a-3p, hsa-miR-130a-5p, hsa-miR-130b-5p, hsa-miR-1324, hsa-miR-135b-3p, hsa-miR-136-5p, hsa-miR-139-3p, hsa-miR-139-5p, hsa-miR-140-3p, hsa-miR-142-5p, hsa-miR-143-3p, hsa-miR-144-3p, hsa-miR-145-3p, hsa-miR-146a-5p, hsa-miR-146b-3p, hsa-miR-146b-5p,
hsa-miR-1470, hsa-miR-148b-3p, hsa-miR-149-3p, hsa-miR-149-5p, hsa-miR-150-5p, hsa-miR-153-5p, hsa-miR-1537-5p, hsa-miR-154-5p, hsa-miR-155-3p, hsa-miR-155-5p, hsa-miR-15a-5p, hsa-miR-15b-5p, hsa-miR-16-1-3p, hsa-miR-16-5p, hsa-miR-17-5p, hsa-miR-181a-2-3p, hsa-miR-182-5p, hsa-miR-1827, hsa-miR-185-5p, hsa-miR-186-3p, hsa-miR-186-5p, hsa-miR-188-5p, hsa-miR-18a-3p, hsa-miR-190a-3p, hsa-miR-1910-3p,
hsa-miR-1910-5p, hsa-miR-1913, hsa-miR-1914-3p, hsa-miR-1915-5p, hsa-miR-192-3p, hsa-miR-192-5p, hsa-miR-193b-3p, hsa-miR-195-5p, hsa-miR-196a-5p, hsa-miR-197-5p, hsa-miR-19a-3p, hsa-miR-19b-3p, hsa-miR-200b-3p, hsa-miR-200c-3p, hsa-miR-203b-5p, hsa-miR-204-5p, hsa-miR-205-3p, hsa-miR-208a-3p, hsa-miR-208b-3p, hsa-miR-20a-5p, hsa-miR-20b-5p, hsa-miR-211-5p, hsa-miR-2110, hsa-miR-2113, hsa-miR-2116-3p,
hsa-miR-215-5p, hsa-miR-218-5p, hsa-miR-22-3p, hsa-miR-221-3p, hsa-miR-221-5p, hsa-miR-222-3p, hsa-miR-223-5p, hsa-miR-224-3p, hsa-miR-23a-3p, hsa-miR-23a-5p, hsa-miR-23b-3p, hsa-miR-23c, hsa-miR-2467-3p, hsa-miR-2467-5p, hsa-miR-25-3p, hsa-miR-2682-5p, hsa-miR-26b-5p, hsa-miR-297, hsa-miR-298, hsa-miR-299-3p, hsa-miR-29a-5p, hsa-miR-301a-3p, hsa-miR-302a-5p, hsa-miR-302b-5p, hsa-miR-302d-5p,
hsa-miR-302f, hsa-miR-3065-5p, hsa-miR-30a-5p, hsa-miR-30b-3p, hsa-miR-30b-5p, hsa-miR-30c-1-3p, hsa-miR-30c-2-3p, hsa-miR-30c-5p, hsa-miR-30d-5p, hsa-miR-30e-5p, hsa-miR-3119, hsa-miR-3120-3p, hsa-miR-3127-3p, hsa-miR-3132, hsa-miR-3148, hsa-miR-3150b-3p, hsa-miR-3159, hsa-miR-3164, hsa-miR-3165, hsa-miR-3167, hsa-miR-3173-5p, hsa-miR-3184-5p, hsa-miR-3187-5p, hsa-miR-3189-5p, hsa-miR-3190-3p,
hsa-miR-3190-5p, hsa-miR-3192-5p, hsa-miR-3198, hsa-miR-32-5p, hsa-miR-3202, hsa-miR-320a-3p, hsa-miR-323a-3p, hsa-miR-324-3p, hsa-miR-328-3p, hsa-miR-329-3p, hsa-miR-331-3p, hsa-miR-335-5p, hsa-miR-340-5p, hsa-miR-345-3p, hsa-miR-34a-5p, hsa-miR-34b-5p, hsa-miR-34c-3p, hsa-miR-34c-5p, hsa-miR-3529-3p, hsa-miR-3606-5p, hsa-miR-3609, hsa-miR-361-3p, hsa-miR-3613-3p, hsa-miR-3617-5p, hsa-miR-362-3p,
hsa-miR-3620-3p, hsa-miR-363-3p, hsa-miR-3646, hsa-miR-3654, hsa-miR-3658, hsa-miR-3659, hsa-miR-365a-3p, hsa-miR-365b-3p, hsa-miR-3662, hsa-miR-3664-3p, hsa-miR-3665, hsa-miR-3667-3p, hsa-miR-367-3p, hsa-miR-3672, hsa-miR-3675-3p, hsa-miR-3681-5p, hsa-miR-3688-3p, hsa-miR-3688-5p, hsa-miR-3689a-3p, hsa-miR-3689b-3p, hsa-miR-3689c, hsa-miR-369-3p, hsa-miR-3691-5p, hsa-miR-370-5p, hsa-miR-371b-3p,
hsa-miR-374a-5p, hsa-miR-374b-5p, hsa-miR-374c-5p, hsa-miR-375-3p, hsa-miR-376b-5p, hsa-miR-376c-3p, hsa-miR-376c-5p, hsa-miR-377-5p, hsa-miR-378g, hsa-miR-382-5p, hsa-miR-3908, hsa-miR-3920, hsa-miR-3924, hsa-miR-3926, hsa-miR-3929, hsa-miR-3940-3p, hsa-miR-3942-3p, hsa-miR-421, hsa-miR-423-3p, hsa-miR-423-5p, hsa-miR-424-3p, hsa-miR-424-5p, hsa-miR-4252, hsa-miR-4257, hsa-miR-4271,
hsa-miR-4272, hsa-miR-4282, hsa-miR-4285, hsa-miR-429, hsa-miR-4292, hsa-miR-4302, hsa-miR-4306, hsa-miR-4309, hsa-miR-431-5p, hsa-miR-4311, hsa-miR-4312, hsa-miR-4320, hsa-miR-433-3p, hsa-miR-4422, hsa-miR-4423-3p, hsa-miR-4428, hsa-miR-4433a-3p, hsa-miR-4433a-5p, hsa-miR-4433b-5p, hsa-miR-4444, hsa-miR-4446-5p, hsa-miR-4467, hsa-miR-4468, hsa-miR-4469, hsa-miR-4471,
hsa-miR-4478, hsa-miR-4484, hsa-miR-4486, hsa-miR-4491, hsa-miR-4495, hsa-miR-449a, hsa-miR-449b-3p, hsa-miR-449b-5p, hsa-miR-449c-5p, hsa-miR-4503, hsa-miR-4504, hsa-miR-4536-5p, hsa-miR-454-5p, hsa-miR-455-3p, hsa-miR-4638-5p, hsa-miR-4644, hsa-miR-4646-3p, hsa-miR-4649-3p, hsa-miR-4653-3p, hsa-miR-4657, hsa-miR-4658, hsa-miR-4666b, hsa-miR-4667-3p, hsa-miR-4668-5p, hsa-miR-4672,
hsa-miR-4684-5p, hsa-miR-4689, hsa-miR-4695-5p, hsa-miR-4698, hsa-miR-4699-5p, hsa-miR-4700-3p, hsa-miR-4706, hsa-miR-4709-3p, hsa-miR-4709-5p, hsa-miR-4710, hsa-miR-4711-3p, hsa-miR-4713-5p, hsa-miR-4722-5p, hsa-miR-4725-3p, hsa-miR-4725-5p, hsa-miR-4728-5p, hsa-miR-4729, hsa-miR-4736, hsa-miR-4743-5p, hsa-miR-4747-5p, hsa-miR-4752, hsa-miR-4753-3p, hsa-miR-4755-5p, hsa-miR-4758-3p, hsa-miR-4763-3p,
hsa-miR-4768-3p, hsa-miR-4768-5p, hsa-miR-4779, hsa-miR-4784, hsa-miR-4786-3p, hsa-miR-4786-5p, hsa-miR-4790-3p, hsa-miR-4793-3p, hsa-miR-4795-3p, hsa-miR-4795-5p, hsa-miR-4796-3p, hsa-miR-4797-5p, hsa-miR-484, hsa-miR-485-5p, hsa-miR-490-5p, hsa-miR-491-3p, hsa-miR-491-5p, hsa-miR-494-3p, hsa-miR-497-5p, hsa-miR-498-5p, hsa-miR-499a-5p, hsa-miR-5000-5p, hsa-miR-5003-3p, hsa-miR-5006-3p, hsa-miR-5008-5p,
hsa-miR-500a-3p, hsa-miR-500a-5p, hsa-miR-501-3p, hsa-miR-501-5p, hsa-miR-5010-3p, hsa-miR-5011-3p, hsa-miR-5011-5p, hsa-miR-502-3p, hsa-miR-505-3p, hsa-miR-505-5p, hsa-miR-508-5p, hsa-miR-5093, hsa-miR-510-5p, hsa-miR-511-3p, hsa-miR-512-5p, hsa-miR-514b-5p, hsa-miR-515-5p, hsa-miR-517-5p, hsa-miR-5189-3p, hsa-miR-5189-5p, hsa-miR-5194, hsa-miR-5196-5p, hsa-miR-519d-3p, hsa-miR-519e-5p, hsa-miR-520a-5p,
hsa-miR-520c-3p, hsa-miR-522-3p, hsa-miR-525-5p, hsa-miR-526b-3p, hsa-miR-532-3p, hsa-miR-542-3p, hsa-miR-543, hsa-miR-545-5p, hsa-miR-548a-3p, hsa-miR-548ac, hsa-miR-548ad-3p, hsa-miR-548ah-5p, hsa-miR-548ar-3p, hsa-miR-548as-3p, hsa-miR-548au-3p, hsa-miR-548av-5p, hsa-miR-548az-3p, hsa-miR-548bb-3p, hsa-miR-548c-3p, hsa-miR-548d-3p, hsa-miR-548e-3p, hsa-miR-548f-3p, hsa-miR-548g-3p, hsa-miR-548h-3p, hsa-miR-548k,
hsa-miR-548n, hsa-miR-548s, hsa-miR-548u, hsa-miR-548z, hsa-miR-549a-3p, hsa-miR-550b-3p, hsa-miR-551b-5p, hsa-miR-552-3p, hsa-miR-5580-3p, hsa-miR-5582-3p, hsa-miR-5584-5p, hsa-miR-5589-3p, hsa-miR-5590-3p, hsa-miR-5591-3p, hsa-miR-567, hsa-miR-5690, hsa-miR-5692a, hsa-miR-5692b, hsa-miR-5692c, hsa-miR-5693, hsa-miR-5696, hsa-miR-5697, hsa-miR-5699-5p, hsa-miR-5707, hsa-miR-571,
hsa-miR-574-5p, hsa-miR-576-3p, hsa-miR-579-3p, hsa-miR-581, hsa-miR-583, hsa-miR-584-5p, hsa-miR-590-3p, hsa-miR-595, hsa-miR-606, hsa-miR-6073, hsa-miR-6077, hsa-miR-6079, hsa-miR-6081, hsa-miR-6083, hsa-miR-6086, hsa-miR-612, hsa-miR-6128, hsa-miR-615-3p, hsa-miR-616-5p, hsa-miR-617, hsa-miR-627-3p, hsa-miR-629-3p, hsa-miR-630, hsa-miR-641, hsa-miR-6499-3p,
hsa-miR-6501-3p, hsa-miR-6502-3p, hsa-miR-6504-3p, hsa-miR-6505-3p, hsa-miR-6507-5p, hsa-miR-6509-3p, hsa-miR-6511a-5p, hsa-miR-6512-3p, hsa-miR-6515-3p, hsa-miR-6516-5p, hsa-miR-655-3p, hsa-miR-655-5p, hsa-miR-657, hsa-miR-660-5p, hsa-miR-664b-3p, hsa-miR-665, hsa-miR-670-3p, hsa-miR-6718-5p, hsa-miR-6720-5p, hsa-miR-6731-5p, hsa-miR-6733-3p, hsa-miR-6734-5p, hsa-miR-6736-3p, hsa-miR-6738-5p, hsa-miR-6740-5p,
hsa-miR-6750-5p, hsa-miR-6756-3p, hsa-miR-6758-3p, hsa-miR-6760-3p, hsa-miR-6768-5p, hsa-miR-6769a-3p, hsa-miR-6775-3p, hsa-miR-6778-5p, hsa-miR-6779-5p, hsa-miR-6780a-3p, hsa-miR-6780a-5p, hsa-miR-6780b-5p, hsa-miR-6781-5p, hsa-miR-6785-5p, hsa-miR-6788-5p, hsa-miR-6790-5p, hsa-miR-6791-5p, hsa-miR-6792-5p, hsa-miR-6797-5p, hsa-miR-6799-3p, hsa-miR-6799-5p, hsa-miR-6806-5p, hsa-miR-6807-5p, hsa-miR-6808-3p, hsa-miR-6808-5p,
hsa-miR-6809-3p, hsa-miR-6814-5p, hsa-miR-6815-3p, hsa-miR-6817-3p, hsa-miR-6818-5p, hsa-miR-6820-3p, hsa-miR-6822-5p, hsa-miR-6828-3p, hsa-miR-6831-3p, hsa-miR-6832-3p, hsa-miR-6833-3p, hsa-miR-6835-3p, hsa-miR-6838-3p, hsa-miR-6838-5p, hsa-miR-6843-3p, hsa-miR-6847-5p, hsa-miR-6848-3p, hsa-miR-6849-3p, hsa-miR-6849-5p, hsa-miR-6858-5p, hsa-miR-6860, hsa-miR-6864-3p, hsa-miR-6866-3p, hsa-miR-6867-5p, hsa-miR-6868-5p,
hsa-miR-6873-3p, hsa-miR-6873-5p, hsa-miR-6878-5p, hsa-miR-6880-5p, hsa-miR-6881-3p, hsa-miR-6883-3p, hsa-miR-6883-5p, hsa-miR-6884-5p, hsa-miR-6885-3p, hsa-miR-6893-5p, hsa-miR-7-1-3p, hsa-miR-7-2-3p, hsa-miR-7-5p, hsa-miR-7106-5p, hsa-miR-7108-3p, hsa-miR-7110-3p, hsa-miR-7111-3p, hsa-miR-7114-5p, hsa-miR-7150, hsa-miR-7151-5p, hsa-miR-7154-5p, hsa-miR-7159-5p, hsa-miR-7160-5p, hsa-miR-7161-5p, hsa-miR-758-3p,
hsa-miR-759, hsa-miR-765, hsa-miR-766-3p, hsa-miR-767-3p, hsa-miR-769-5p, hsa-miR-7703, hsa-miR-7853-5p, hsa-miR-7855-5p, hsa-miR-7856-5p, hsa-miR-7976, hsa-miR-8054, hsa-miR-8056, hsa-miR-8059, hsa-miR-8060, hsa-miR-8066, hsa-miR-8071, hsa-miR-8073, hsa-miR-8076, hsa-miR-8085, hsa-miR-8087, hsa-miR-8485, hsa-miR-874-3p, hsa-miR-874-5p, hsa-miR-875-3p, hsa-miR-876-5p,
hsa-miR-877-3p, hsa-miR-891a-3p, hsa-miR-921, hsa-miR-92a-3p, hsa-miR-92b-3p, hsa-miR-93-3p, hsa-miR-93-5p, hsa-miR-940, hsa-miR-942-5p, hsa-miR-944, hsa-miR-95-5p, hsa-miR-9500, hsa-miR-96-5p, hsa-miR-99b-5p
